Organism: Rattus norvegicus
Source: miEAA, miRWalk GO mature

microRNAs (2):
rno-miR-290, rno-miR-292-5p

microRNA set: GO0004364 glutathione transferase activity
